# GO0045760 positive regulation of action potential

Organism: Homo sapiens
Source: miEAA, miRWalk GO mature

microRNAs (5):
hsa-miR-302a-3p, hsa-miR-206, hsa-miR-484, hsa-miR-320a-3p, hsa-miR-130a-3p
